Organism: Homo sapiens
Source: MSigDB 2026.2.Hs, GO biological process

Members (6):
SLC13A2, SLC13A3, SLC13A5, SLC16A1, SLC25A1, SLC25A10

Gene list: GOBP_SUCCINATE_TRANSMEMBRANE_TRANSPORT
succinate transmembrane transport
Exact source: GO:0071422
